Myopia (part 1 of 2)
Homo sapiens, Human Phenotype Ontology gene annotations

An abnormality of refraction characterized by the ability to see objects nearby clearly, while objects in the distance appear blurry.

Identifier: HP:0000545
Synonyms: Close sighted; Near sighted; Near sightedness; Nearsightedness
Parent terms: is a Abnormality of refraction
Child terms with annotated genes: High myopia (110); Mild myopia (10); Moderate myopia (9)

Genes with this phenotype in their diseases (411):
- AARS1: Trichothiodystrophy (ORPHA:33364, occasional)
- ABCC6: pseudoxanthoma elasticum (OMIM:177850)
- ACOX1 (acyl-CoA oxidase 1): Peroxisomal acyl-CoA oxidase deficiency (ORPHA:2971, frequent)
- ACSL4: Alport syndrome-intellectual disability-midface hypoplasia-elliptocytosis syndrome (ORPHA:86818, occasional)
- ADAMTS18: microcornea-myopic chorioretinal atrophy (OMIM:615458, 8/8)
- ADAMTS2: Dermatosparaxis Ehlers-Danlos syndrome (ORPHA:1901, frequent); Ehlers-Danlos syndrome, dermatosparaxis type (OMIM:225410, 3/4)
- ADAMTSL1: Microcephaly-facial dysmorphism-ocular anomalies-multiple congenital anomalies syndrome (ORPHA:521445, frequent)
- ADAMTSL2 (ADAMTS like 2): Dermatosparaxis Ehlers-Danlos syndrome (ORPHA:1901, frequent); Geleophysic dysplasia (ORPHA:2623, occasional)
- ADGRV1: Usher syndrome type 2 (ORPHA:231178, frequent)
- AEBP1: Classical-like Ehlers-Danlos syndrome type 2 (ORPHA:536532, occasional)
- AFF4: Cognitive impairment-coarse facies-heart defects-obesity-pulmonary involvement-short stature-skeletal dysplasia syndrome (ORPHA:444077, occasional)
- AGBL5: retinitis pigmentosa 75 (OMIM:617023, 1/3)
- AGK: Sengers syndrome (OMIM:212350); Congenital cataract-hypertrophic cardiomyopathy-mitochondrial myopathy syndrome (ORPHA:1369, frequent)
- AIFM1: X-linked hereditary sensory and autonomic neuropathy with hearing loss (OMIM:300614, 4/16)
- AKT1: Proteus syndrome (ORPHA:744, occasional)
- ALDH18A1: ALDH18A1-related de Barsy syndrome (OMIM:219150)
- ALDH3A2: Sjögren-Larsson syndrome (ORPHA:816, occasional)
- ALMS1: Severe early-childhood-onset retinal dystrophy (ORPHA:364055, occasional)
- AMMECR1: Alport syndrome-intellectual disability-midface hypoplasia-elliptocytosis syndrome (ORPHA:86818, occasional)
- AMOTL1: craniofaciocardiohepatic syndrome (OMIM:621192, 2/12)
- ANKRD11: 16q24.3 microdeletion syndrome (ORPHA:261250, occasional)
- ANTXR1: GAPO syndrome (ORPHA:2067, occasional)
- AP1B1: ichthyosiform erythroderma, corneal involvement, and hearing loss (OMIM:242150)
- AP3D1: X-linked recessive ocular albinism (ORPHA:54, occasional)
- APC2: Sotos syndrome (ORPHA:821, very rare)
- ARCN1: short stature, rhizomelic, with microcephaly, micrognathia, and developmental delay (OMIM:617164, 1/4)
- ARID1A: Coffin-Siris syndrome (ORPHA:1465, occasional)
- ARID1B: Coffin-Siris syndrome 1 (OMIM:135900, 5/9); Coffin-Siris syndrome (ORPHA:1465, occasional)
- ARID2: Coffin-Siris syndrome (ORPHA:1465, occasional)
- ARL6: Bardet-Biedl syndrome 1 (OMIM:209900, 6/13)
- ASCC3: intellectual developmental disorder, autosomal recessive 81 (OMIM:620700, 6/9)
- ASXL1: Bohring-Opitz syndrome (OMIM:605039, 5/6)
- ATAD3A: Ocular anomalies-axonal neuropathy-developmental delay syndrome (ORPHA:496790, occasional); Harel-Yoon syndrome (OMIM:617183, 4/8)
- ATF6: Achromatopsia (ORPHA:49382, frequent)
- ATP6V0A2: autosomal recessive cutis laxa type 2A (OMIM:219200)
- ATP6V1B2: DOORS syndrome (ORPHA:79500, occasional)
- ATRX (ATRX chromatin remodeler): X-linked alpha-thalassemia-intellectual disability syndrome (ORPHA:847, occasional)
- B3GALNT2: Muscle-eye-brain disease (ORPHA:588, very frequent); muscular dystrophy-dystroglycanopathy (congenital with brain and eye anomalies), type a, 11 (OMIM:615181, 1/7)
- B3GALT6: spondyloepimetaphyseal dysplasia with joint laxity, type 1, with or without fractures (OMIM:271640, 20/20); B3GALT6-related spondylodysplastic Ehlers-Danlos syndrome (ORPHA:536467, occasional)
- B3GLCT: Peters plus syndrome (OMIM:261540)
- B4GALT1 (beta-1,4-galactosyltransferase 1): B4GALT1-CDG (ORPHA:79332, frequent)
- BAZ1B: Williams syndrome (ORPHA:904, occasional)
- BBS1: Bardet-Biedl syndrome 1 (OMIM:209900, 6/13)
- BCL11B: intellectual developmental disorder with speech delay, dysmorphic facies, and t-cell abnormalities (OMIM:618092, 2/12)
- BFSP2: cataract 12 multiple types (OMIM:611597)
- BICRA: Coffin-Siris syndrome 12 (OMIM:619325, 1/11)
- BLOC1S3: Hermansky-Pudlak syndrome 8 (OMIM:614077)
- BMP4: microphthalmia with brain and digit anomalies (OMIM:607932); Stickler syndrome type 2 (ORPHA:90654, very frequent); Microphthalmia with brain and digit anomalies (ORPHA:139471, occasional)
- BPTF: 17q24.2 microdeletion syndrome (ORPHA:529962, frequent)
- BRAF: cardiofaciocutaneous syndrome 1 (OMIM:115150); Cardiofaciocutaneous syndrome (ORPHA:1340, frequent); Noonan syndrome 1 (OMIM:163950)
- BRD4: Cornelia de Lange syndrome (ORPHA:199, frequent)
- BUD23: Williams syndrome (ORPHA:904, occasional)
- C12orf57: temtamy syndrome (OMIM:218340)
- CABP4: Severe early-childhood-onset retinal dystrophy (ORPHA:364055, occasional)
- CACNA1F: Åland Islands eye disease (ORPHA:178333, very frequent); Aland island eye disease (OMIM:300600, 6/6); X-linked cone-rod dystrophy 3 (OMIM:300476)
- CAMK2G: intellectual developmental disorder 59 (OMIM:618522, 1/1)
- CAMTA1: cerebellar dysfunction with variable cognitive and behavioral abnormalities (OMIM:614756, 1/3)
- CANT1: Desbuquois dysplasia 1 (OMIM:251450)
- CAPRIN1: neurodevelopmental disorder with language impairment, autism, and attention deficit-hyperactivity disorder (OMIM:620782, 1/12)
- CARS1: Trichothiodystrophy (ORPHA:33364, occasional)
- CASK: X-linked intellectual disability, Najm type (ORPHA:163937, frequent)
- CBS: Homocystinuria due to cystathionine beta-synthase deficiency (ORPHA:394, frequent); classic homocystinuria (OMIM:236200, 11/22)
- CCDC28B: Bardet-Biedl syndrome 1 (OMIM:209900, 6/13)
- CCNQ (cyclin Q): Syndactyly-telecanthus-anogenital and renal malformations syndrome (ORPHA:140952, occasional)
- CDC45 (cell division cycle 45): Meier-Gorlin syndrome 7 (OMIM:617063, 1/15)
- CDK8: intellectual developmental disorder with hypotonia and behavioral abnormalities (OMIM:618748, 6/12)
- CFAP418: bardet-biedl syndrome 21 (OMIM:617406)
- CHD6: Hallermann-Streiff syndrome (ORPHA:2108, occasional)
- CHM (CHM Rab escort protein): Choroideremia (ORPHA:180, very frequent)
- CHMP1A: pontocerebellar hypoplasia type 8 (OMIM:614961, 1/6)
- CHST14: Musculocontractural Ehlers-Danlos syndrome (ORPHA:2953, frequent); Ehlers-Danlos syndrome, musculocontractural type 1 (OMIM:601776, 4/6)
- CILK1: Cranioectodermal dysplasia 6 (OMIM:621337, 1/5)
- CLDN16: renal hypomagnesemia 3 (OMIM:248250, 1/5)
- CLDN19: Primary hypomagnesemia with hypercalciuria and nephrocalcinosis with severe ocular involvement (ORPHA:2196, very frequent); renal hypomagnesemia 5 with ocular involvement (OMIM:248190, 10/12)
- CLIP2: Williams syndrome (ORPHA:904, occasional)
- CNGA3: Achromatopsia (ORPHA:49382, frequent)
- CNGB3: Achromatopsia (ORPHA:49382, frequent)
- COL11A1: Stickler syndrome type 2 (ORPHA:90654, very frequent); Stickler syndrome type 2 (OMIM:604841, 1/1); Marshall syndrome (ORPHA:560, very frequent); 1 more
- COL12A1: Myopathic Ehlers-Danlos syndrome (ORPHA:536516, occasional)
- COL18A1: Knobloch syndrome (ORPHA:1571, very frequent)
- COL1A1: Arthrochalasia Ehlers-Danlos syndrome (ORPHA:1899, occasional)
- COL1A2: Cardiac-valvular Ehlers-Danlos syndrome (ORPHA:230851, frequent); Arthrochalasia Ehlers-Danlos syndrome (ORPHA:1899, occasional)
- COL2A1 (collagen type II alpha 1 chain): Stickler syndrome type 1 (ORPHA:90653, very frequent); Spondyloperipheral dysplasia-short ulna syndrome (ORPHA:1856, frequent); multiple epiphyseal dysplasia, Beighton type (OMIM:132450); 11 more
- COL4A1: brain small vessel disease 1 with or without ocular anomalies (OMIM:175780)
- COL4A3: X-linked Alport syndrome (OMIM:301050); autosomal dominant Alport syndrome (OMIM:104200)
- COL4A4: autosomal recessive Alport syndrome (OMIM:203780); X-linked Alport syndrome (OMIM:301050)
- COL4A5: X-linked Alport syndrome (ORPHA:88917, occasional); X-linked Alport syndrome-diffuse leiomyomatosis (ORPHA:1018, occasional); X-linked Alport syndrome (OMIM:301050)
- COL4A6: X-linked Alport syndrome-diffuse leiomyomatosis (ORPHA:1018, occasional)
- COL5A1: Ehlers-Danlos syndrome, classic type, 1 (OMIM:130000)
- COL9A1: Autosomal recessive Stickler syndrome (ORPHA:250984, frequent); Stickler syndrome, type 4 (OMIM:614134, 3/3)
- COL9A2: Autosomal recessive Stickler syndrome (ORPHA:250984, frequent)
- COL9A3: Autosomal recessive Stickler syndrome (ORPHA:250984, frequent)
- COPZ1: severe congenital neutropenia 12 (OMIM:621439, 1/1)
- COX7B: linear skin defects with multiple congenital anomalies 2 (OMIM:300887, occasional)
- CREBBP: Menke-Hennekam syndrome (ORPHA:592574, occasional)
- CRELD1: Jeffries-Lakhani neurodevelopmental syndrome (OMIM:620771, 1/18)
- CRNKL1: progressive microcephaly with simplified gyral pattern and cerebellar hypoplasia (OMIM:621436, 1/1)
- CRPPA: Muscle-eye-brain disease (ORPHA:588, very frequent)
- CRYAA: Cataract-microcornea syndrome (ORPHA:1377, frequent)
- CRYBA2: cataract 42 (OMIM:115900, occasional)
- CRYBA4: Cataract-microcornea syndrome (ORPHA:1377, frequent)
- CRYBB1: Cataract-microcornea syndrome (ORPHA:1377, frequent)
- CRYBB2: Cataract-microcornea syndrome (ORPHA:1377, frequent)
- CRYGC: Cataract-microcornea syndrome (ORPHA:1377, frequent)
- CRYGD: Cataract-microcornea syndrome (ORPHA:1377, frequent)
- CSPP1: Joubert syndrome with Jeune asphyxiating thoracic dystrophy (ORPHA:397715, occasional)
- CTNNB1: Intellectual disability-eye abnormalities-microcephaly-peripheral spasticity syndrome (ORPHA:404473, occasional)
- CYP1B1: Congenital glaucoma (ORPHA:98976, occasional)
- DBR1: Trichothiodystrophy (ORPHA:33364, occasional)
- DNAJC21: bone marrow failure syndrome 3 (OMIM:617052)
- DNAJC30: Williams syndrome (ORPHA:904, occasional)
- DPF2: Coffin-Siris syndrome (ORPHA:1465, occasional)
- DPYD: Dihydropyrimidine dehydrogenase deficiency (ORPHA:1675, occasional); 1p21.3 microdeletion syndrome (ORPHA:293948, very frequent)
- DSE (dermatan sulfate epimerase): Musculocontractural Ehlers-Danlos syndrome (ORPHA:2953, frequent)
- DYRK1A: Intellectual disability syndrome due to a DYRK1A point mutation (ORPHA:464311, occasional); DYRK1A-related intellectual disability syndrome due to 21q22.13q22.2 microdeletion (ORPHA:268261, occasional)
- EBF3: Distal deletion 10q syndrome (ORPHA:96148, occasional)
- EED: Cohen-Gibson syndrome (OMIM:617561, 1/1)
- EIF2S3: MEHMO syndrome (OMIM:300148)
- EIF4H: Williams syndrome (ORPHA:904, occasional)
- ELN: Williams syndrome (ORPHA:904, occasional)
- ELP1: Familial dysautonomia (ORPHA:1764, occasional)
- EMC1: Global developmental delay-visual anomalies-progressive cerebellar atrophy-truncal hypotonia syndrome (ORPHA:480898, occasional); cerebellar atrophy, visual impairment, and psychomotor retardation; (OMIM:616875)
- EPHA2: cataract 6 multiple types (OMIM:116600)
- ERCC2: Trichothiodystrophy (ORPHA:33364, occasional)
- ERCC3: Trichothiodystrophy (ORPHA:33364, occasional)
- ERI1: Hoxha-Aliu syndrome (OMIM:620662, 1/1)
- EXOSC2: retinitis pigmentosa-hearing loss-premature aging-short stature-facial dysmorphism syndrome (OMIM:617763, 3/3)
- EXOSC5: cerebellar ataxia, brain abnormalities, and cardiac conduction defects (OMIM:619576, 3/5)
- FANCI: Fanconi anemia complementation group I (OMIM:609053, 2/3)
- FBN1: stiff skin syndrome (OMIM:184900, 6/8); Shprintzen-Goldberg syndrome (ORPHA:2462, occasional); ectopia lentis 1, isolated, autosomal dominant (OMIM:129600, 30/38); 2 more
- FBN2: congenital contractural arachnodactyly (OMIM:121050)
- FBXW11: neurodevelopmental, jaw, eye, and digital syndrome (OMIM:618914, 2/7)
- FGFR2: Apert syndrome (OMIM:101200, 1/2)
- FKBP14 (FKBP prolyl isomerase 14): Ehlers-Danlos syndrome, kyphoscoliotic type, 2 (OMIM:614557, 4/7); Kyphoscoliotic Ehlers-Danlos syndrome due to FKBP22 deficiency (ORPHA:300179, frequent)
- FKBP6: Williams syndrome (ORPHA:904, occasional)
- FKRP: Muscle-eye-brain disease (ORPHA:588, very frequent); muscular dystrophy-dystroglycanopathy (congenital with brain and eye anomalies), type A1 (OMIM:236670); Congenital muscular dystrophy with intellectual disability (ORPHA:370968, occasional); 2 more
- FKTN: Congenital muscular dystrophy, Fukuyama type (ORPHA:272, frequent); Muscle-eye-brain disease (ORPHA:588, very frequent); muscular dystrophy-dystroglycanopathy (congenital with brain and eye anomalies), type A1 (OMIM:236670); 1 more
- FN1: Spondylometaphyseal dysplasia, 'corner fracture' type (ORPHA:93315, occasional)
- FSD1L: Retinitis pigmentosa 109 (OMIM:621656, 3/6)
- FZD4: Retinopathy of prematurity (ORPHA:90050, occasional)
- GJA1: Oculodentodigital dysplasia (ORPHA:2710, frequent); oculodentodigital dysplasia, autosomal recessive (OMIM:257850)
- GJA8: Cataract-microcornea syndrome (ORPHA:1377, frequent)
- GJC2: leukodystrophy, hypomyelinating, 2 (OMIM:608804)
- GLE1: lethal arthrogryposis-anterior horn cell disease syndrome (OMIM:611890)
- GLRB: hyperekplexia 2 (OMIM:614619)
- GMPPB: Muscle-eye-brain disease (ORPHA:588, very frequent); Congenital muscular dystrophy with intellectual disability (ORPHA:370968, occasional); Congenital muscular dystrophy with cerebellar involvement (ORPHA:370959, occasional)
- GNAT2: Achromatopsia (ORPHA:49382, frequent)
- GNPTG: GNPTG-mucolipidosis (OMIM:252605, 3/3)
- GPAA1: Neurodevelopmental delay-seizures-ophthalmic anomalies-osteopenia-cerebellar atrophy syndrome (ORPHA:529665, frequent); glycosylphosphatidylinositol biosynthesis defect 15 (OMIM:617810, 4/10)
- GPR143: X-linked recessive ocular albinism (ORPHA:54, occasional)
- GPR156: hearing loss, autosomal recessive 121 (OMIM:620551, 3/5)
- GRK1: Oguchi disease (ORPHA:75382, occasional)
- GRM6: congenital stationary night blindness 1B (OMIM:257270, 2/3)
- GTF2E2: Trichothiodystrophy (ORPHA:33364, occasional)
- GTF2H5: Trichothiodystrophy (ORPHA:33364, occasional)
- GTF2I: Williams syndrome (ORPHA:904, occasional)
- GTF2IRD1: Williams syndrome (ORPHA:904, occasional)
- GTF2IRD2: Williams syndrome (ORPHA:904, occasional)
- GTPBP2: Jaberi-Elahi syndrome (OMIM:617988, 1/3)
- HACE1: Spastic paraplegia-severe developmental delay-epilepsy syndrome (ORPHA:464282, frequent); spastic paraplegia-severe developmental delay-epilepsy syndrome (OMIM:616756, occasional)
- HADHA: Long chain 3-hydroxyacyl-CoA dehydrogenase deficiency (ORPHA:5, occasional)
- HDAC8: Cornelia de Lange syndrome 5 (OMIM:300882); Cornelia de Lange syndrome (ORPHA:199, frequent)
- HERC2 (HECT and RLD domain containing E3 ubiquitin protein ligase 2): Prader-Willi syndrome (OMIM:176270, occasional)
- HNRNPK: Neurodevelopmental disorder-craniofacial dysmorphism-cardiac defect-skeletal anomalies syndrome due to a point mutation (ORPHA:453504, occasional); Neurodevelopmental disorder-craniofacial dysmorphism-cardiac defect-skeletal anomalies syndrome due to 9q21.3 microdeletion (ORPHA:352665, occasional)
- HRAS: Costello syndrome (ORPHA:3071, frequent)
- HSPG2: Schwartz-Jampel syndrome type 1 (OMIM:255800); Schwartz-Jampel syndrome (ORPHA:800, frequent)
- HTT: Lopes-Maciel-Rodan syndrome (OMIM:617435)
- HUWE1: intellectual developmental disorder, X-linked, syndromic, Turner type (OMIM:309590)
- HYAL2: Muggenthaler-Chowdhury-Chioza syndrome (OMIM:621063, 2/3)
- IFIH1: Singleton-Merten syndrome 1 (OMIM:182250)
- IFT122: Cranioectodermal dysplasia (ORPHA:1515, occasional); cranioectodermal dysplasia 1 (OMIM:218330)
- IFT27: Bardet-Biedl syndrome 19 (OMIM:615996, 1/1)
- IFT43: Cranioectodermal dysplasia (ORPHA:1515, occasional)
- IFT52: Cranioectodermal dysplasia (ORPHA:1515, occasional)
- IGF1: Growth delay due to insulin-like growth factor type 1 deficiency (ORPHA:73272, occasional)
- INTS11: neurodevelopmental disorder with motor and language delay, ocular defects, and brain abnormalities (OMIM:620428, 2/2)
- IPO8 (importin 8): Loeys-Dietz syndrome (ORPHA:60030, occasional)
- JAG1: Alagille syndrome due to a JAG1 point mutation (OMIM:118450)
- KAT6A: autosomal dominant intellectual disability-craniofacial anomalies-cardiac defects syndrome (OMIM:616268, 2/5)
- KCNE5: Alport syndrome-intellectual disability-midface hypoplasia-elliptocytosis syndrome (ORPHA:86818, occasional)
- KCNH1: Zimmermann-Laband syndrome 1 (OMIM:135500)
- KCNJ13: Severe early-childhood-onset retinal dystrophy (ORPHA:364055, occasional)
- KCNV2: cone dystrophy with supernormal rod response (OMIM:610356)
- KDM2B: neurodevelopmental disorder with congenital cardiac defects and variable renal and ocular abnormalities (OMIM:621474, 3/3)
- KDM5B (lysine demethylase 5B): intellectual developmental disorder, autosomal recessive 65 (OMIM:618109, 2/3)
- KDM5C: intellectual developmental disorder, X-linked, syndromic, Claes-Jensen type (OMIM:300534, 1/20)
- KDM6B (lysine demethylase 6B): neurodevelopmental disorder with coarse facies and mild distal skeletal abnormalities (OMIM:618505, 4/4)
- KIAA0586 (KIAA0586): Joubert syndrome with Jeune asphyxiating thoracic dystrophy (ORPHA:397715, occasional)
- KIF11 (kinesin family member 11): Microcephaly-chorioretinopathy-lymphedema syndrome (ORPHA:2526, frequent); microcephaly with or without chorioretinopathy, lymphedema, or impaired intellectual development (OMIM:152950, occasional)
- KRAS: cardiofaciocutaneous syndrome 2 (OMIM:615278); cardiofaciocutaneous syndrome 1 (OMIM:115150); Cardiofaciocutaneous syndrome (ORPHA:1340, frequent)
- LAMA1: ataxia - intellectual disability - oculomotor apraxia - cerebellar cysts syndrome (OMIM:615960); Ataxia-intellectual disability-oculomotor apraxia-cerebellar cysts syndrome (ORPHA:370022, frequent)
- LAMB2: LAMB2-related infantile-onset nephrotic syndrome (OMIM:614199, 1/4)
- LAMP2: Danon disease (ORPHA:34587, frequent)
- LARGE1 (LARGE xylosyl- and glucuronyltransferase 1): Muscle-eye-brain disease (ORPHA:588, very frequent); muscular dystrophy-dystroglycanopathy (congenital with brain and eye anomalies), type A1 (OMIM:236670); Congenital muscular dystrophy with intellectual disability (ORPHA:370968, occasional)
- LCA5: Severe early-childhood-onset retinal dystrophy (ORPHA:364055, occasional)
- LIMK1: Williams syndrome (ORPHA:904, occasional)
- LOX: aortic aneurysm, familial thoracic 10 (OMIM:617168, occasional)
- LOXL3: Autosomal recessive Stickler syndrome (ORPHA:250984, frequent)
- LRAT: Severe early-childhood-onset retinal dystrophy (ORPHA:364055, occasional)
- LRP2: Donnai-Barrow syndrome (ORPHA:2143, very frequent)
- LRP5: Retinopathy of prematurity (ORPHA:90050, occasional)
- LRRC32: cleft palate, proliferative retinopathy, and developmental delay (OMIM:619074, 3/3)
- LRRC8C (leucine rich repeat containing 8 VRAC subunit C): telangiectasia, impaired intellectual development, microcephaly, metaphyseal dysplasia, eye abnormalities, and short stature (OMIM:621056, 1/2)
- LTBP2: microspherophakia and/or megalocornea, with ectopia lentis and with or without secondary glaucoma (OMIM:251750); Congenital glaucoma (ORPHA:98976, occasional)
- LTBP3: Geleophysic dysplasia (ORPHA:2623, occasional)
- MADD: deeah syndrome (OMIM:619004, 1/14)
- MAF: Cataract-microcornea syndrome (ORPHA:1377, frequent)
- MAGEL2: Prader-Willi syndrome (OMIM:176270, occasional); Schaaf-Yang syndrome (ORPHA:398069, occasional); Schaaf-Yang syndrome (OMIM:615547)
- MAN2B1: Alpha-mannosidosis, infantile form (ORPHA:309282, frequent); Alpha-mannosidosis, adult form (ORPHA:309288, occasional)
- MAP2K1: cardiofaciocutaneous syndrome 1 (OMIM:115150); Cardiofaciocutaneous syndrome (ORPHA:1340, frequent); Noonan syndrome 1 (OMIM:163950)
- MAP2K2: cardiofaciocutaneous syndrome 4 (OMIM:615280, 1/1); cardiofaciocutaneous syndrome 1 (OMIM:115150); Cardiofaciocutaneous syndrome (ORPHA:1340, frequent)
- MARK2: autosomal dominant intellectual developmental disorder 76 (OMIM:621285, 2/28)
- MAU2: Cornelia de Lange syndrome 7 (OMIM:621570, 4/18); Cornelia de Lange syndrome (ORPHA:199, frequent)
- MBD5: intellectual developmental disorder, autosomal dominant 1 (OMIM:156200)
- MBTPS2: Ichthyosis follicularis-alopecia-photophobia syndrome (ORPHA:2273, occasional)
- MC1R: oculocutaneous albinism type 2 (OMIM:203200)
- MED12L: Nizon-Isidor syndrome (OMIM:618872, 1/7)
- MED13L: Developmental delay-facial dysmorphism syndrome due to MED13L deficiency (ORPHA:369891, occasional)
- METTL27: Williams syndrome (ORPHA:904, occasional)
- MKRN3: Prader-Willi syndrome (OMIM:176270, occasional)
- MKRN3-AS1 (MKRN3 antisense RNA 1): Prader-Willi syndrome (OMIM:176270, occasional)
